Organism: Homo sapiens
Source: Harmonizome dataset GeneRIF Biological Term Annotations
Set type: biological term
Association: gene-biological term associations from literature-supported statements describing functions of genes
Measurement: association by literature curation

Genes (21):
CTNNB1, RAB7A, CD4, SGTA, IRF3, SRSF1, SCYL2, NFKB1, PVR, CD1D, HLA-A, KCNK3, BTRC, IFNA2, SLAMF6, CD74, TP53, CDH1, SRSF5, BST2, CD40

Gene list: vpu
